Organism: Rattus norvegicus
Source: Gene Ontology annotations
Aspect: biological process
Evidence codes: ISO sequence orthology

Genes annotated directly (3):
- Abcc2 (ATP binding cassette subfamily C member 2): acts upstream of or within, ISO
- Blvra (biliverdin reductase A): acts upstream of or within, ISO
- Slco1b2 (solute carrier organic anion transporter family member 1B2): acts upstream of or within, ISO

Further genes annotated to more specific terms (55):
- Atp5if1 (ATP synthase inhibitory factor subunit 1)
- Ugt1a9 (UDP glucuronosyltransferase family 1 member A9)
- Asip (agouti signaling protein)
- Tbx2 (T-box transcription factor 2)
- Hmbs (hydroxymethylbilane synthase)
- Ugt1a3 (UDP glycosyltransferase 1 family, polypeptide A3)
- Ppox (protoporphyrinogen oxidase)
- Cited1 (Cbp/p300 interacting transactivator with ED-rich tail 1)
- Cox10 (cytochrome c oxidase assembly factor heme A:farnesyltransferase COX10)
- Cox15 (cytochrome c oxidase assembly factor COX15)
- Rpe65 (retinoid isomerohydrolase RPE65)
- Ugt1a8 (UDP glucuronosyltransferase family 1 member A8)
- Bcl2 (BCL2, apoptosis regulator)
- Abcb10 (ATP binding cassette subfamily B member 10)
- Urod (uroporphyrinogen decarboxylase)
- Tmem14cl1 (transmembrane protein 14C like 1)
- Tyr (tyrosinase)
- Ugt1a1 (UDP glucuronosyltransferase family 1 member A1)
- Oca2 (OCA2 melanosomal transmembrane protein)
- Myo5a (myosin VA)
- Fech (ferrochelatase)
- Pgrmc1 (progesterone receptor membrane component 1)
- Ugt1a6a (UDP glucuronosyltransferase family 1 member A6a)
- Hmox2 (heme oxygenase 2)
- Ugt1a5 (UDP glucuronosyltransferase family 1 member A5)
- Alas2 (5'-aminolevulinate synthase 2)
- Hpx (hemopexin)
- Mfsd12 (major facilitator superfamily domain containing 12)
- Cpox (coproporphyrinogen oxidase)
- Slc45a2 (solute carrier family 45, member 2)
- Dct (dopachrome tautomerase)
- Fxn (frataxin)
- Uros (uroporphyrinogen III synthase)
- Bdh2 (3-hydroxybutyrate dehydrogenase 2)
- Vhl (von Hippel-Lindau tumor suppressor)
- Pmel (premelanosome protein)
- Alas1 (5'-aminolevulinate synthase 1)
- Hnf1a (HNF1 homeobox A)
- Ugt1a2 (UDP glucuronosyltransferase 1 family, polypeptide A2)
- Mc1r (melanocortin 1 receptor)
- Abcb6 (ATP binding cassette subfamily B member 6)
- Flvcr1 (FLVCR choline and heme transporter 1)
- Hmox1 (heme oxygenase 1)
- Ugt1a7c (UDP glucuronosyltransferase 1 family, polypeptide A7C)
- Abcg2 (ATP binding cassette subfamily G member 2)
- Slc11a2 (solute carrier family 11 member 2)
- Lct (lactase)
- Tmem14c (transmembrane protein 14C)
- Alad (aminolevulinate dehydratase)
- Grk3 (G protein-coupled receptor kinase 3)
- Blvrb (biliverdin reductase B)
- Sox2 (SRY-box transcription factor 2)
- Slc48a1 (solute carrier family 48 member 1)
- Trpc1 (transient receptor potential cation channel, subfamily C, member 1)
- Tyrp1 (tyrosinase-related protein 1)

GO term: pigment metabolic process
The chemical reactions and pathways involving pigment, any general or particular coloring matter in living organisms, e.g. melanin.
Identifier: GO:0042440
Synonyms: pigment metabolism
Parent terms: is a metabolic process
Child terms with annotated genes: melanin metabolic process (13); heme metabolic process (31); pigment metabolic process involved in pigmentation (3); pigment biosynthetic process (34); pigment catabolic process (6); flavone metabolic process (9)
